microRNA set: hsa-miR-106a-3p
Species: Homo sapiens
Database: miEAA, NPInter mature

microRNAs (3):
hsa-miR-615-3p, hsa-miR-151a-3p, hsa-miR-10b-3p
